# spermatoproteasome complex

Organism: Bos taurus
Source: Gene Ontology annotations
Aspect: cellular component
Evidence codes: IBA biological aspect of ancestor; IEA electronic annotation; ISS sequence or structural similarity

A proteasome specifically found in mammalian testis. Contains the proteasome activator PA200 in the regulatory particle, and beta1i, beta2i, beta5i and/or alpha4s in the core (20S) subunit. Beta1i, beta2i and beta5i are inducible catalytic subunits, closely related to beta1, beta2 and beta5. Alpha4s is a sperm-specific 20S subunit, but unlike other alternative 20S subunits alpha4s lies in the outer alpha-ring and lacks catalytic activity.

Genes annotated directly (4):
- PSMB8 (proteasome 20S subunit beta 8): part of, IEA; ISS
- PSMB10 (proteasome 20S subunit beta 10): part of, ISS; IEA
- PSMB9 (proteasome 20S subunit beta 9): part of, ISS
- PSME4 (proteasome activator subunit 4): part of, ISS; IBA

Identifier: GO:1990111
Parent terms: is a proteasome complex
